Organism: Homo sapiens
Source: Enrichr library Virus-Host PPI P-HIPSTer 2020
Set type: human proteins that interact, or are predicted to interact, with a virus or viral protein
Resource: http://phipster.org/

Genes (20):
- ATAD3A (ATPase family AAA domain containing 3A)
- ATM (ATM serine/threonine kinase)
- BRCA1 (BRCA1 DNA repair associated)
- GRB2 (growth factor receptor bound protein 2)
- PSMC4 (proteasome 26S subunit, ATPase 4)
- SFN (stratifin)
- SRC (SRC proto-oncogene, non-receptor tyrosine kinase)
- STAT1 (signal transducer and activator of transcription 1)
- STAT3 (signal transducer and activator of transcription 3)
- TAP2 (transporter 2, ATP binding cassette subfamily B member)
- TERF1 (telomeric repeat binding factor 1)
- TERF2 (telomeric repeat binding factor 2)
- TK1 (thymidine kinase 1)
- VCP (valosin containing protein)
- YWHAB (tyrosine 3-monooxygenase/tryptophan 5-monooxygenase activation protein beta)
- YWHAE (tyrosine 3-monooxygenase/tryptophan 5-monooxygenase activation protein epsilon)
- YWHAG (tyrosine 3-monooxygenase/tryptophan 5-monooxygenase activation protein gamma)
- YWHAH (tyrosine 3-monooxygenase/tryptophan 5-monooxygenase activation protein eta)
- YWHAQ (tyrosine 3-monooxygenase/tryptophan 5-monooxygenase activation protein theta)
- YWHAZ (tyrosine 3-monooxygenase/tryptophan 5-monooxygenase activation protein zeta)

Set: Human rhinovirus B42 2C
